CKS2
Homo sapiens, Harmonizome dataset MSigDB Cancer Gene Co-expression Modules

CDC28 protein kinase regulatory subunit 2. CKS2 protein binds to the catalytic subunit of the cyclin dependent kinases and is essential for their biological function. The CKS2 mRNA is found to be expressed in different patterns through the cell cycle in HeLa cells, which reflects specialized role for the encoded protein. [provided by RefSeq, Jul 2008] (NCBI Entrez Gene Database, 1164)

Link: http://www.broadinstitute.org/gsea/msigdb/cards/GNF2_CKS2
Set type: co-expressed gene
Association: gene-gene associations by co-expression of genes across collections of microarray samples
Measurement: gene expression by microarray or RNA-seq

Genes (50):
- ASPM (assembly factor for spindle microtubules)
- BIRC5 (baculoviral IAP repeat containing 5)
- CCNA2 (cyclin A2)
- CCNB2 (cyclin B2)
- CCT2 (chaperonin containing TCP1 subunit 2)
- CDC20 (cell division cycle 20)
- CDCA3 (cell division cycle associated 3)
- CDK1 (cyclin dependent kinase 1)
- CENPE (centromere protein E)
- CENPF (centromere protein F)
- CKAP2 (cytoskeleton associated protein 2)
- CKS2 (CDC28 protein kinase regulatory subunit 2)
- DLGAP5 (DLG associated protein 5)
- DTL (denticleless E3 ubiquitin protein ligase adapter)
- FANCI (FA complementation group I)
- FEN1 (flap structure-specific endonuclease 1)
- FOXM1 (forkhead box M1)
- GINS1 (GINS complex subunit 1)
- GINS2 (GINS complex subunit 2)
- GMNN (geminin DNA replication inhibitor)
- HMGB2 (high mobility group box 2)
- HMMR (hyaluronan mediated motility receptor)
- HNRNPAB (heterogeneous nuclear ribonucleoprotein A/B)
- KIF20A (kinesin family member 20A)
- MCM2 (minichromosome maintenance complex component 2)
- MCM4 (minichromosome maintenance complex component 4)
- METAP2 (methionyl aminopeptidase 2)
- MRPL35 (mitochondrial ribosomal protein L35)
- NDC80 (NDC80 kinetochore complex component)
- NUSAP1 (nucleolar and spindle associated protein 1)
- PCLAF (PCNA clamp associated factor)
- PCNA (proliferating cell nuclear antigen)
- PLK4 (polo like kinase 4)
- PRC1 (protein regulator of cytokinesis 1)
- PTTG1 (PTTG1 regulator of sister chromatid separation, securin)
- RACGAP1 (Rac GTPase activating protein 1)
- RFC3 (replication factor C subunit 3)
- RFC4 (replication factor C subunit 4)
- RPA3 (replication protein A3)
- RRM1 (ribonucleotide reductase catalytic subunit M1)
- SHCBP1 (SHC binding and spindle associated 1)
- SLBP (stem-loop histone mRNA binding protein)
- SMC2 (structural maintenance of chromosomes 2)
- SMC4 (structural maintenance of chromosomes 4)
- SNRPD1 (small nuclear ribonucleoprotein D1 polypeptide)
- TOP2A (DNA topoisomerase II alpha)
- TTK (TTK protein kinase)
- TYMS (thymidylate synthetase)
- VRK1 (VRK serine/threonine kinase 1)
- ZWINT (ZW10 interacting kinetochore protein)
